Mamastrovirus 10: curated Gene Ontology annotations
Source: UniProt-GOA
Evidence codes: ISS sequence or structural similarity

clathrin-dependent endocytosis of virus by host cell (biological process, GO:0075512)
- ORF2 (Capsid polyprotein VP86): involved in, ISS

T=3 icosahedral viral capsid (cellular component, GO:0039617)
- ORF2: located in, ISS
